AAGAB
Homo sapiens, Harmonizome dataset Pathway Commons Protein-Protein Interactions

alpha- and gamma-adaptin binding protein. The protein encoded by this gene interacts with the gamma-adaptin and alpha-adaptin subunits of complexes involved in clathrin-coated vesicle trafficking. Mutations in this gene are associated with type I punctate palmoplantar keratoderma. Alternatively spliced transcript variants have been found for this gene. [provided by RefSeq, Dec 2012] (NCBI Entrez Gene Database, 79719)

Link: http://www.ncbi.nlm.nih.gov/gene/79719
Set type: interacting protein
Association: protein-protein associations from low-throughput or high-throughput protein-protein interaction data
Measurement: association by data aggregation

Genes (4):
EIF3C, ELAVL1, UBC, UNC119
